Organism: Homo sapiens
Source: miEAA, GO Annotations indirect mature

microRNAs (84):
- hsa-miR-4441
- hsa-miR-106a-5p
- hsa-miR-548ab
- hsa-miR-548ai
- hsa-miR-548bb-5p
- hsa-miR-26a-5p
- hsa-miR-6715b-3p
- hsa-miR-548au-5p
- hsa-miR-106b-5p
- hsa-miR-93-5p
- hsa-miR-548aq-5p
- hsa-miR-6715a-3p
- hsa-miR-548as-5p
- hsa-miR-519d-3p
- hsa-miR-6893-5p
- hsa-miR-3609
- hsa-miR-559
- hsa-miR-526b-3p
- hsa-miR-130b-3p
- hsa-miR-20a-5p
- hsa-miR-4766-3p
- hsa-miR-4496
- hsa-miR-519a-3p
- hsa-miR-1252-5p
- hsa-miR-335-5p
- hsa-miR-2682-5p
- hsa-miR-519c-3p
- hsa-miR-4465
- hsa-miR-548j-5p
- hsa-miR-34b-5p
- hsa-miR-548m
- hsa-miR-6808-5p
- hsa-miR-26b-5p
- hsa-miR-548h-5p
- hsa-miR-548am-5p
- hsa-miR-548i
- hsa-miR-5697
- hsa-miR-3611
- hsa-miR-548b-5p
- hsa-miR-519b-3p
- hsa-miR-381-3p
- hsa-miR-548n
- hsa-miR-183-5p
- hsa-miR-570-5p
- hsa-miR-4311
- hsa-miR-1910-3p
- hsa-miR-548ar-5p
- hsa-miR-877-3p
- hsa-miR-548o-5p
- hsa-miR-1207-5p
- hsa-miR-4703-5p
- hsa-miR-548ag
- hsa-miR-17-5p
- hsa-miR-4270
- hsa-miR-20b-5p
- hsa-miR-8066
- hsa-miR-3942-5p
- hsa-miR-128-3p
- hsa-miR-548c-5p
- hsa-miR-548y
- hsa-miR-3908
- hsa-miR-4705
- hsa-miR-548ad-5p
- hsa-miR-940
- hsa-miR-7-5p
- hsa-miR-6511a-5p
- hsa-miR-21-5p
- hsa-miR-548d-5p
- hsa-miR-548ah-5p
- hsa-miR-548ak
- hsa-miR-4763-3p
- hsa-miR-548ae-5p
- hsa-miR-1297
- hsa-miR-3148
- hsa-miR-548ba
- hsa-miR-449c-5p
- hsa-miR-6739-5p
- hsa-miR-548ap-5p
- hsa-miR-6826-5p
- hsa-miR-548ay-5p
- hsa-miR-4796-3p
- hsa-miR-6754-5p
- hsa-miR-548w
- hsa-miR-548a-5p

microRNA set: myo-inositol transport (GO:0015798)
